Regulator: MED26 (mediator complex subunit 26)
Species: Homo sapiens
Database: RegNetwork

Targets (5):
CDK8, MED12, MED8, MED9, RBP1
